Organism: Bos taurus
Source: Gene Ontology annotations
Aspect: molecular function
Evidence codes: IBA biological aspect of ancestor; IEA electronic annotation

Genes annotated directly: enables, IBA (14):
- SEMA5B (semaphorin 5B)
- SEMA3B (semaphorin 3B)
- SEMA6D (semaphorin 6D)
- SEMA3A (semaphorin 3A)
- SEMA6A (semaphorin 6A)
- SEMA3G (semaphorin 3G)
- SEMA4B (semaphorin 4B)
- SEMA4D (semaphorin 4D)
- SEMA3E (semaphorin 3E)
- SEMA3C (semaphorin 3C)
- SEMA5A (semaphorin 5A)
- SEMA4A (semaphorin 4A)
- NRG3 (neuregulin 3)
- SEMA6C (semaphorin 6C)

Genes annotated directly: enables, IEA (5):
FLRT2, EFNA5, APOA1, EPHA7, FLRT3

GO term: chemorepellent activity
Providing the environmental signal that initiates the directed movement of a motile cell or organism towards a lower concentration of that signal.
Identifier: GO:0045499
Synonyms: chemorepellant activity
Parent terms: is a receptor ligand activity
